# protoporphyrinogen oxidase activity, oxygen as acceptor

Organism: Arabidopsis thaliana
Source: Gene Ontology annotations
Aspect: molecular function
Evidence codes: IEA electronic annotation

Catalysis of the reaction: 3 O2 + protoporphyrinogen IX = 3 H2O2 + protoporphyrin IX.

Genes annotated directly (2):
- PPOX: enables, IEA
- HEMG2 (Flavin containing amine oxidoreductase family): enables, IEA

Identifier: GO:0004729
Synonyms: oxygen-dependent protoporphyrinogen oxidase activity
Parent terms: is a oxidoreductase activity, acting on the CH-CH group of donors, oxygen as acceptor; is a protoporphyrinogen oxidase activity
